Curated Gene Ontology annotations of one organism
Evidence codes: EXP inferred from experiment; IDA direct assay; ISS sequence or structural similarity

2 iron, 2 sulfur cluster binding (molecular function, GO:0051537)
- cas4 (CRISPR-associated exonuclease Cas4): enables, IDA PMID:25200083

ATP binding (molecular function, GO:0005524)
- thiL (Thiamine-monophosphate kinase): enables, IDA PMID:26639844

ATP hydrolysis activity (molecular function, GO:0016887)
- cren-1 (Crenactin): enables, EXP PMID:21414041

L-glutamate dehydrogenase (NAD+) activity (molecular function, GO:0004352)
- Pcal_1031 (NAD(+)-dependent glutamate dehydrogenase): enables, IDA PMID:23508687

L-glutamate dehydrogenase (NADP+) activity (molecular function, GO:0004354)
- Pcal_1606 (NADP(+)-dependent glutamate dehydrogenase): enables, IDA PMID:23508687

L-malate dehydrogenase (NAD+) activity (molecular function, GO:0030060)
- mdh (Malate dehydrogenase): enables, ISS

NAD+ binding (molecular function, GO:0070403)
- Pcal_1031: enables, IDA PMID:23508687

NADH binding (molecular function, GO:0070404)
- Pcal_1031: enables, IDA PMID:23508687

NADP+ binding (molecular function, GO:0070401)
- Pcal_1606: enables, IDA PMID:23508687

NADPH binding (molecular function, GO:0070402)
- Pcal_1606: enables, IDA PMID:23508687

asparaginase activity (molecular function, GO:0004067)
- Pcal_0970 (Plant-type L-asparaginase): enables, EXP PMID:30361879

geranylgeranyl diphosphate synthase activity (molecular function, GO:0004311)
- Pcal_0150 (Polyprenyl synthetase): enables, IDA PMID:23493556

glucokinase activity (molecular function, GO:0004340)
- Pcal_1032 (Glucokinase): enables, EXP PMID:29275440

glucose-6-phosphate isomerase activity (molecular function, GO:0004347)
- Pcal_0606 (Bifunctional phosphoglucose/phosphomannose isomerase): enables, EXP PMID:39208883

mannose-6-phosphate isomerase activity (molecular function, GO:0004476)
- Pcal_0606: enables, EXP PMID:39208883

protein homodimerization activity (molecular function, GO:0042803)
- thiL: enables, IDA PMID:26639844

ribonucleoside triphosphate phosphatase activity (molecular function, GO:0017111)
- Pcal_1315 (Probable inosine/xanthosine triphosphatase): enables, ISS

single-stranded DNA 5'-3' DNA exonuclease activity (molecular function, GO:0045145)
- cas4: enables, IDA PMID:25200083

single-stranded DNA endonuclease activity (molecular function, GO:0000014)
- cas4: enables, IDA PMID:25200083

thiamine-phosphate kinase activity (molecular function, GO:0009030)
- thiL: enables, IDA PMID:26639844

2-oxoglutarate metabolic process (biological process, GO:0006103)
- Pcal_1606: involved in, IDA PMID:23508687
- Pcal_1031: involved in, IDA PMID:23508687

geranylgeranyl diphosphate biosynthetic process (biological process, GO:0033386)
- Pcal_0150: involved in, IDA PMID:23493556

glutamate metabolic process (biological process, GO:0006536)
- Pcal_1606: involved in, IDA PMID:23508687
- Pcal_1031: involved in, IDA PMID:23508687

thiamine diphosphate biosynthetic process (biological process, GO:0009229)
- thiL: involved in, IDA PMID:26639844

Organism: Pyrobaculum calidifontis JCM 11548
